sympathetic ganglion development (GO:0061549)
Danio rerio, FishEnrichr library GO Biological Process GeneRIF

Set type: genes linked to the term through PubMed papers that mention both

Genes (10):
erbb3b, hand2, kcnn1b, nrg1, nrg2a, phox2bb, scn8aa, sema6cb, sema6d, tfap2a
